Organism: Schizosaccharomyces pombe
Source: PomBase single-locus phenotype annotations

Genes whose perturbation gives this phenotype (2):
- klp6 (kinesin-8 family plus-end directed microtubule motor Klp6): klp6delta (deletion, microscopy) PMID:11870212
- klp5 (kinesin-8 family plus-end directed microtubule motor Klp5): klp5delta (deletion, microscopy) PMID:11870212

Phenotype: abnormal mitotic chromosome movement towards spindle pole
A cellular process phenotype in which movement of chromosomes from the center of the mitotic spindle towards the spindle poles is abnormal. This normally takes place during mitotic anaphase A.
Identifier: FYPO:0007128
Synonyms: abnormal chromosome movement during mitotic anaphase A; abnormal chromosome movement towards spindle pole during mitosis; abnormal mitotic chromosome movement towards spindle pole during vegetative growth
Parent terms: is a abnormal mitotic sister chromatid separation
